Organism: Mus musculus
Source: Gene Ontology annotations
Aspect: biological process
Evidence codes: IBA biological aspect of ancestor; IDA direct assay; IEA electronic annotation; IGI genetic interaction; IMP mutant phenotype; ISO sequence orthology; ISS sequence or structural similarity

Genes annotated directly (13):
- Atp1a1 (ATPase, Na+/K+ transporting, alpha 1 polypeptide): involved in, IDA PMID:17408578
- Ednra (endothelin receptor type A): involved in, IGI with Ednrb (part of regulation of blood pressure) PMID:18784261; IEA
- Ednrb (endothelin receptor type B): involved in, IGI with Ednra (part of regulation of blood pressure) PMID:18784261; IEA
- Ext1 (exostosin glycosyltransferase 1): acts upstream of or within, IGI with Ext2 PMID:31365577
- Ext2 (exostosin glycosyltransferase 2): acts upstream of or within, IGI with Ext1 PMID:31365577
- Mc3r (melanocortin 3 receptor): involved in, IEA
- Scn7a: acts upstream of or within, IDA (occurs in glial cell; occurs in subfornical organ) PMID:16223844; IMP (occurs in glial cell; occurs in subfornical organ) PMID:16223844 | involved in, IMP PMID:11992118; IMP PMID:17408578; IBA; ISO; 1 more
- Scnn1a: involved in, ISS; IEA; ISO
- Scnn1b: acts upstream of or within, IMP PMID:28567665 | involved in, ISS; IEA; ISO
- Scnn1g: involved in, ISS; IEA; ISO
- Slc9b2 (solute carrier family 9, subfamily B (NHA2, cation proton antiporter 2), member 2): involved in, IDA PMID:27909897
- Umod (uromodulin): acts upstream of or within, IMP PMID:29357410; IMP PMID:30007527
- Upk3a (uroplakin 3A): acts upstream of or within, IMP PMID:12388410

Further genes annotated to more specific terms (26):
Agt Agtr2 Atp12a Atp1a2 Atp1a3 Atp1a4 Atp1b1 Atp1b2 Atp1b3 Atp4a Atp4b Atp6v1b1 Chp1 Comt Il1a Mllt6 Nr3c2 Sgk1 Slc12a2 Slc1a3 Slc8a1 Slc9a1 Slc9a3 Spp1 Tesc
Tmprss3

GO term: sodium ion homeostasis
Any process involved in the maintenance of an internal steady state of sodium ions within an organism or cell.
Identifier: GO:0055078
Parent terms: is a monoatomic cation homeostasis; is a inorganic ion homeostasis
Child terms with annotated genes: intracellular sodium ion homeostasis (28); renal sodium excretion (5)
